Eosinophilic fasciitis
Homo sapiens, Enrichr library Rare Diseases AutoRIF ARCHS4 Predictions

Set type: genes associated with a disease
Resource: https://amp.pharm.mssm.edu/geneshot/

Genes (200):
ABTB1 ACSL1 ADAM8 ADCY7 ADGRE2 ADGRE5 AKNA ANXA11 AOAH AP5B1 APOBR AQP9 ARAP1 ARHGAP27 ARHGAP30 ARHGAP4 ARHGAP45 ARHGAP9 ARHGEF1 ARHGEF2 ARRB2 ATG16L2 BCL3 BCL6 C5AR1
CDC42SE1 CEACAM3 CEBPB CFP CHST11 CHST15 CORO1A CSF2RB CSK CTDSP1 CYBA CYTH1 CYTH4 DHX58 DPEP2 EFHD2 EHBP1L1 EHD1 ELF4 ELL EML3 FBRS FGR FMNL1 FOSL2
FPR1 FURIN GAK GBP2 GMIP GNAI2 GPSM3 GRAMD1A GRK2 GRK6 GRN HCK HCLS1 HELZ2 HLA-A HLA-B HLA-C HLA-E ICAM1 ICAM3 IL10RA IL17RA IL4R IL6R IRF1
ISY1-RAB43 ITGAX ITM2B KDM6B KLF13 LAPTM5 LCP1 LCP2 LGALS9 LILRA6 LILRB2 LILRB3 LITAF LRCH4 LRP10 LRRC25 LSP1 LYN MAN2B1 MAP2K3 MAP3K3 MAPKAPK2 MCL1 MGAT1 MSN
MVP MX2 MYO1F MYO1G MYO9B N4BP1 NADK NBEAL2 NCF1 NCF1B NCF1C NCF2 NCF4 NFAM1 NFKB1 NFKB2 NINJ1 NLRC5 NOD2 NUCB1 OGFR OSCAR PARP10 PIK3CD PIK3R5
PILRA PIM3 PLCB2 PLEKHO1 PLEKHO2 PML PPM1M PPP1R18 PRKCD PTAFR PTPN6 R3HDM4 RARA RASSF5 RELB RHOG RIN3 RNF149 RNF166 RNF19B RPS6KA1 SBNO2 SECTM1 SELPLG SH3BP1
SHKBP1 SIGLEC9 SIPA1 SIRPA SLC15A3 SMAP2 SPI1 SQOR STAT5A STAT5B STAT6 STK40 STX11 STXBP2 SUN2 SUSD6 TAP1 TBC1D2B TCIRG1 TGFB1 THEMIS2 TICAM1 TLN1 TLR2 TLR8
TMEM127 TNFAIP2 TNFRSF10C TNFRSF14 TNFRSF1A TNFRSF1B TNIP1 TOM1 TRAF1 TRAPPC14 TRIM25 TYK2 TYMP UNC13D UNC93B1 VASP VSIR WAS WDTC1 WIPF1 XPO6 ZC3H12A ZDHHC18 ZNF710 ZYX
